Organism: Homo sapiens
Source: Enrichr library DisGeNET
Set type: genes associated with a disease
Resource: https://www.disgenet.org

Genes (64):
CTCF, ERBB2, HIF1A, TP53, HDAC3, IL4, TAT, BRCA1, MLH1, CTCFL, OPA1, PTGS2, AGTR1, MSH2, ATXN1, IFNG, BRCA2, ESR1, RORC, PIP5K1B, GAA, PPARGC1A, PHF1, GPAA1, VCAM1,
FANCC, NFE2L2, SIRT3, FTH1, FTMT, DNMT1, FXN, MIR124-1, MTHFR, CCT3, SYNE1, CASP3, CAPG, EPO, RETN, NPPB, PMS2, CRTC1, LYRM4, DNAH8, CAT, CD46, NFKB1, POU5F1, PPARG,
TJP2, HFE, VTRNA2-1, ICAM1, ACE2, GABPA, IL13, IL1B, SOD2, SELP, MIP, GPX1, AR, FMR1

Set: FRIEDREICH ATAXIA 1
